autosomal recessive limb-girdle muscular dystrophy type 2E
Mus musculus, Rat Genome Database disease ontology annotations

An autosomal recessive limb-girdle muscular dystrophy that has material basis in homozygous or compound heterozygous mutation in the gene encoding beta-sarcoglycan (SGCB) on chromosome 4q12.

Identifier: DOID:0110279
Synonyms: autosomal recessive limb-girdle muscular dystrophy 4; beta-sarcoglycan limb-girdle muscular dystrophy; beta-sarcoglycanopathy; LGMD2E; LGMDR4; limb-girdle muscular dystrophy due to beta-sarcoglycan deficiency
Parent terms: is a autosomal recessive limb-girdle muscular dystrophy
Evidence codes: IAGP association of genotype and phenotype; IMP mutant phenotype; ISO sequence orthology

Genes annotated directly (1):
- Sgcb (sarcoglycan, beta (dystrophin-associated glycoprotein)): IAGP from MouseDO; IMP PMID:10678176; ISO from CTD; 2 more | treatment, ISO PMID:28284983
